Organism: Caenorhabditis elegans
Source: WormBase anatomy annotations

Genes expressed here (7):
- egl-46 (Transcription factor egl-46): WBPaper00004624
- toe-2 (Target of ERK kinase mpk-1): WBPaper00045422
- pig-1 (Maternal embryonic leucine zipper kinase): WBPaper00027680
- unc-40 (Netrin receptor unc-40): WBPaper00002571
- cam-1 (Tyrosine-protein kinase receptor cam-1): WBPaper00003653
- mig-2 (Ras-related C3 botulinum toxin substrate 1;Signal recognition particle protein): WBPaper00002878
- mab-5 (Homeobox protein mab-5): WBPaper00001492

Structure: QL.pp
post-embryonic cell of pedigree QL.pp
Identifier: WBbt:0007278
Parent terms: is a apoptotic cell; is a post-embryonic cell
